Organism: Homo sapiens
Source: DSigDB
Evidence: ChEMBL activity

Targets (2):
- KDM4A (lysine demethylase 4A): Potency 50118.7 nM
- CYP1A2 (cytochrome P450 family 1 subfamily A member 2): AC50 1584.89 nM

Compound: 5-METHOXYTRYPTAMINE
